Gene set: HP_ACUTE_RHABDOMYOLYSIS
Species: Homo sapiens
Database: MSigDB 2026.2.Hs, Human Phenotype Ontology
Description: Acute rhabdomyolysis. An acute form of rhabdomyolysis. [https://orcid.org/0000-0002-0736-9199]
Exact source: HP:0008942

Members (7):
ATP2A2, CACNA1S, CTDP1, LPIN1, PGAM2, RYR1, TANGO2
